Organism: Danio rerio
Source: Alliance of Genome Resources curated wild-type expression
Aspect: zebrafish anatomy
Further genes annotated only to more specific terms: 456

Genes expressed here (6):
- ncam1a (neural cell adhesion molecule 1a): (Adult, RNA in situ) PMID:11461158
- smo (smoothened, frizzled class receptor): (Hatching:Long-pec, RNA in situ) PMID:11566855
- ncam2b (neural cell adhesion molecule 2b): (Adult, RNA in situ) PMID:11461158
- trpv4 (transient receptor potential cation channel, subfamily V, member 4): (Adult, immunohistochemistry) PMID:21678526
- ncam1b (neural cell adhesion molecule 1b): (Adult, RNA in situ) PMID:11461158
- nr4a2b (nuclear receptor subfamily 4, group A, member 2b): (Larval:Protruding-mouth, RNA in situ) PMID:22898306

Structure: brain nucleus
Portion of tissue that are compact accumulations of neurons having roughly similar connections and functions.
Identifier: ZFA:0005575
Synonyms: brain nuclei
Parent terms: is a anatomical entity; is a portion of tissue; part of brain
Child terms with annotated genes: dorsal habenular nucleus (64); ventral habenular nucleus (43); superior reticular formation medial column (7); superior reticular formation tegmentum (4); hindbrain nucleus (203); diencephalic nucleus (263); telencephalic nucleus (141); midbrain nucleus (73); ventro-rostral cluster (29); ventro-caudal cluster (21)
